Organism: Homo sapiens
Source: Harmonizome dataset Reactome Pathways 2024
Set type: pathway
Association: protein-pathway associations from curated pathways
Measurement: association by literature curation

Genes (74):
ANKLE2 ARFGAP3 ARHGAP1 ARHGAP21 ARHGAP32 ARHGAP35 ARHGAP39 ARHGAP5 ARHGDIA ARHGDIB ARHGDIG ARHGEF16 ARHGEF26 ARHGEF5 CAV1 CDC42 CDC42EP1 CYFIP1 DEPDC1B DIAPH3 DOCK1 DOCK2 DOCK3 DOCK4 DOCK5
DSG2 ELMO2 EMD EPHA2 ERBIN ESYT1 GARRE1 HSPE1 IQGAP2 ITGB1 ITSN1 KALRN KTN1 LAMTOR1 LBR LEMD3 LETM1 LMAN1 MAP3K11 MCAM MCF2 MCF2L MPP7 NDUFA5 NDUFS3
OPHN1 PAK2 PAK4 PGRMC2 PIK3R1 PLD1 PLEKHG3 PREX1 RAB7A RHOG SHMT2 STBD1 STX5 TFRC TMPO TRIO VAMP3 VANGL1 VAPB VAV1 VAV2 VAV3 VRK2 YKT6

Set: RHOG GTPase cycle
Link: https://reactome.org/PathwayBrowser/#/R-HSA-9013408
